Organism: Canis lupus familiaris
Source: Gene Ontology annotations
Aspect: molecular function
Evidence codes: IEA electronic annotation; ISS sequence or structural similarity

Genes annotated directly (1):
- ATP1A1 (ATPase Na+/K+ transporting subunit alpha 1): enables, IEA; ISS

Genes annotated directly: enables, IEA (5):
ATP12A, ATP1A2, ATP1A3, ATP1B1, ATP4A

GO term: P-type sodium:potassium-exchanging transporter activity
Enables the transfer of a solute or solutes from one side of a membrane to the other according to the reaction: ATP + H2O + Na+(in) + K+(out) = ADP + phosphate + Na+(out) + K+(in).
Identifier: GO:0005391
Synonyms: P-type sodium:potassium-exchanging ATPase activity; sodium/potassium-exchanging ATPase activity; sodium/potassium-transporting ATPase activity; sodium:potassium exchanging ATPase activity; sodium:potassium-exchanging ATPase activity
Parent terms: is a P-type sodium transporter activity; is a P-type potassium transmembrane transporter activity
